# nicotinamide metabolic process

Organism: Rattus norvegicus
Source: Gene Ontology annotations
Aspect: biological process
Evidence codes: ISO sequence orthology

The chemical reactions and pathways involving nicotinamide, pyridine-3-carboxamide, the amide of nicotinic acid. It is a member of the B complex of vitamins and occurs widely in living organisms.

Genes annotated directly (1):
- Nnmt (nicotinamide N-methyltransferase): involved in, ISO

Identifier: GO:0006769
Synonyms: nicotinamide metabolism
Parent terms: is a alkaloid metabolic process; is a pyridine-containing compound metabolic process
